Organism: Xenopus tropicalis
Source: Alliance of Genome Resources disease annotations
Evidence codes: IEA electronic annotation

Associated genes (1):
- myd88 (myeloid differentiation primary response 88): implicated via orthology, IEA based on MYD88 (Hsa)

Disease: testicular lymphoma
Identifier: DOID:12253
Synonyms: lymphoma of the testis; malignant lymphoma of testis
Parent terms: is a lymphoma; is a testicular cancer
